GO term: central nervous system development
Species: Xenopus tropicalis
Database: Gene Ontology annotations
Description: The process whose specific outcome is the progression of the central nervous system over time, from its formation to the mature structure. The central nervous system is the core nervous system that serves an integrating and coordinating function. In vertebrates it consists of the brain and spinal cord. In those invertebrates with a central nervous system it typically consists of a brain, cerebral ganglia and a nerve cord.
Identifier: GO:0007417
Synonyms: CNS development
Parent terms: is a system development; is a animal gross anatomical part developmental process; part of nervous system development
Child terms with annotated genes: brain development (95); spinal cord development (10); central nervous system morphogenesis (2); preganglionic parasympathetic fiber development (1); central nervous system neuron differentiation (18); oligodendrocyte differentiation (8); establishment of blood-brain barrier (2)
Aspect: biological process
Evidence codes: IBA biological aspect of ancestor; IEA electronic annotation

Genes annotated directly (1):
- reln (reelin): acts upstream of or within, IEA | involved in, IBA

Genes annotated directly: acts upstream of or within, IEA (12):
- ptprz1 (protein tyrosine phosphatase, receptor type Z1)
- robo1 (roundabout guidance receptor 1)
- robo2 (roundabout guidance receptor 2)
- shh (sonic hedgehog)
- robo3 (roundabout guidance receptor 3)
- dcx (doublecortin)
- dclk2 (doublecortin like kinase 2)
- pax6 (paired box 6)
- eif2b4 (eukaryotic translation initiation factor 2B subunit delta)
- prox1 (prospero homeobox 1)
- dclk1 (doublecortin like kinase 1)
- eif2b2 (eukaryotic translation initiation factor 2B subunit beta)

Genes annotated directly: involved in, IBA (44):
aplp2, zeb2, scin, LOC100493456, mnx1, gba2, acan, msi2, LOC116408883, zeb1, LOC100496020, ncan, msi1, hapln3, emx1l, app, emx2, cyp26c1, gsn, cyp26b1, zic3, dscaml1, sox6, ventx2.2, cyp26a1,
tpp1, bcan, zic2, emx1, marcks, capg, LOC100486032, vax1, adgra2, chd7, smo, zic4, vcan, zic5, aplp1, hapln4, hapln1, htt, not

Further genes annotated to more specific terms (113):
aatk, agtpbp1, akna, amigo1, amigo2, amigo3, atxn1l, brinp1, brinp2, brinp3, btbd3, cdk5r1, cdk5r2, cep120, chl1, clp1, cntn1, cntn2, cntn4, cntn5, ctnna2, cxcr4, dbx1, dct, dlg5,
draxin, foxb1, foxd1, foxm1, git1, git2, gpm6b, hes7, hesx1, hspg2, irx1, irx2, irx3, irx4, irx5, kdm7a, kifbp, l1cam, lhx6, lhx8, lmo4, LOC100498128, lrp6, lrp8, lsr,
mast1, meis1, meis2, mettl14, mfsd2a, mkx, myrf, ndnf, neurog2, nfasc, nipbl, nr6a1, nrcam, nrg1, nyap2, olig2, otx1, pals1, pax6l, pbx2, pbx3, plp1, plxna4, pou3f1, pou3f2,
pou3f3, pou3f4, prdm13, rab3gap1, rtn3, rtn4, sall1, sall3, sall4, sdk2, sez6l, sez6l2, shroom2, six3, sox1, sox10, sox11, sox12, sox14, sox15, sox2, sox21, sox3, sox4, sox9,
spast, sptbn1, sptbn4, tacc1, tacc2, tacc3, tbr1, tenm4, tigd5, tmx2, ventx2, zc4h2, znf335
